# X-linked dystonia-parkinsonism

Organism: Xenopus tropicalis
Source: Alliance of Genome Resources disease annotations
Evidence codes: IEA electronic annotation

A focal dystonia that is characterized by parkinsonism that is frequently accompanied by focal dystonia and progresses to generalized dystonia that has material basis in X-linked recessive inheritance of SVA retrotransposon insertion in the intron of the TATA-box binding protein associated factor 1 gene (TAF1) on chromosome Xq13.1.

Associated genes (1):
- taf1 (TATA-box binding protein associated factor 1): implicated via orthology, IEA based on TAF1 (Hsa)

Identifier: DOID:0090057
Synonyms: DYT3; Lubag; Lubag Syndrome; Torsion Dystonia-Parkinsonism, Filipino Type; XDP; X-Linked Dystonia-Parkinsonism Syndrome
Parent terms: is a focal dystonia; is a X-linked recessive disease
